microRNA set: pyruvate dehydrogenase (acetyl-transferring) kinase activity
Species: Mus musculus
Database: miEAA, miRPathDB GO Molecular function mature

microRNAs (3):
mmu-miR-151-5p mmu-miR-1936 mmu-miR-5110
